# Proteoglycans in cancer

Organism: Homo sapiens
Source: miEAA, miRPathDB KEGG mature

microRNAs (159):
hsa-miR-597-5p, hsa-miR-196b-3p, hsa-miR-10b-5p, hsa-miR-582-5p, hsa-miR-21-3p, hsa-miR-1268a, hsa-miR-4527, hsa-miR-885-5p, hsa-miR-424-5p, hsa-miR-572, hsa-miR-603, hsa-miR-206, hsa-miR-450a-2-3p, hsa-miR-224-5p, hsa-miR-708-5p, hsa-miR-5572, hsa-miR-7109-5p, hsa-miR-34a-3p, hsa-miR-4720-3p, hsa-miR-22-3p, hsa-miR-574-3p, hsa-miR-34a-5p, hsa-miR-139-5p, hsa-miR-142-5p, hsa-miR-106b-5p,
hsa-miR-27a-3p, hsa-miR-323a-3p, hsa-miR-185-5p, hsa-let-7c-5p, hsa-miR-133a-5p, hsa-miR-326, hsa-miR-6870-3p, hsa-miR-542-3p, hsa-miR-378a-3p, hsa-miR-449a, hsa-miR-34c-5p, hsa-miR-494-3p, hsa-miR-204-5p, hsa-miR-6802-5p, hsa-miR-1-3p, hsa-let-7a-5p, hsa-miR-202-3p, hsa-miR-223-3p, hsa-miR-29b-3p, hsa-miR-23b-3p, hsa-miR-199a-3p, hsa-miR-196a-5p, hsa-miR-15b-5p, hsa-miR-30a-3p, hsa-miR-891b,
hsa-miR-219a-5p, hsa-miR-550a-3p, hsa-miR-221-3p, hsa-miR-125b-1-3p, hsa-miR-7-1-3p, hsa-miR-466, hsa-miR-4260, hsa-miR-585-3p, hsa-miR-331-3p, hsa-miR-1249-3p, hsa-miR-34b-5p, hsa-miR-218-5p, hsa-miR-4804-3p, hsa-miR-663a, hsa-miR-195-5p, hsa-miR-5089-3p, hsa-miR-138-5p, hsa-miR-198, hsa-miR-193a-3p, hsa-miR-30d-3p, hsa-miR-144-5p, hsa-miR-200c-3p, hsa-miR-106a-5p, hsa-miR-935, hsa-miR-155-5p,
hsa-miR-143-3p, hsa-miR-1268b, hsa-miR-30c-5p, hsa-miR-503-5p, hsa-miR-199a-5p, hsa-miR-376c-3p, hsa-miR-29a-3p, hsa-miR-1199-3p, hsa-miR-329-3p, hsa-miR-152-3p, hsa-miR-95-3p, hsa-miR-196b-5p, hsa-miR-212-3p, hsa-miR-125b-5p, hsa-miR-6866-3p, hsa-miR-135a-5p, hsa-miR-625-3p, hsa-miR-194-5p, hsa-miR-29c-3p, hsa-miR-145-5p, hsa-miR-451a, hsa-miR-4643, hsa-miR-19a-3p, hsa-miR-4718, hsa-miR-744-5p,
hsa-miR-133b, hsa-miR-200a-3p, hsa-miR-16-1-3p, hsa-miR-3691-5p, hsa-miR-340-5p, hsa-miR-203a-5p, hsa-miR-34b-3p, hsa-miR-5003-5p, hsa-miR-598-5p, hsa-miR-2467-5p, hsa-miR-7109-3p, hsa-miR-124-3p, hsa-miR-126-3p, hsa-miR-155-3p, hsa-miR-140-5p, hsa-miR-203a-3p, hsa-miR-429, hsa-miR-26a-5p, hsa-miR-302a-5p, hsa-miR-448, hsa-miR-4691-3p, hsa-miR-487b-3p, hsa-miR-300, hsa-miR-150-3p, hsa-miR-146a-5p,
hsa-miR-17-5p, hsa-miR-365a-3p, hsa-miR-193a-5p, hsa-miR-422a, hsa-miR-18a-5p, hsa-miR-2117, hsa-let-7g-5p, hsa-miR-433-3p, hsa-miR-16-5p, hsa-miR-7-5p, hsa-miR-188-5p, hsa-miR-148a-3p, hsa-miR-9-3p, hsa-miR-200b-3p, hsa-miR-18b-5p, hsa-miR-483-3p, hsa-miR-187-3p, hsa-miR-205-5p, hsa-miR-133a-3p, hsa-miR-4632-3p, hsa-miR-184, hsa-miR-98-5p, hsa-miR-6503-5p, hsa-miR-590-5p, hsa-miR-31-5p,
hsa-miR-622, hsa-miR-21-5p, hsa-miR-101-3p, hsa-miR-3662, hsa-miR-497-5p, hsa-miR-125a-5p, hsa-miR-668-3p, hsa-miR-132-3p, hsa-miR-30a-5p
